Organism: Sus scrofa
Source: Gene Ontology annotations
Aspect: molecular function
Evidence codes: IEA electronic annotation

Genes annotated directly (3):
- NUBP1 (NUBP iron-sulfur cluster assembly factor 1, cytosolic): enables, IEA
- NUBP2 (NUBP iron-sulfur cluster assembly factor 2, cytosolic): enables, IEA
- NUBPL (NUBP iron-sulfur cluster assembly factor, mitochondrial): enables, IEA

GO term: ATP-dependent FeS chaperone activity
Binding to and delivering metal ions to a target protein, driven by ATP hydrolysis.
Identifier: GO:0140663
Synonyms: ATP-dependent FeS carrier activity
Parent terms: is a metallochaperone activity; is a ATP-dependent activity
